# regulation of nodal signaling pathway

Organism: Danio rerio
Source: FishEnrichr library Phenotype GeneRIF
Set type: genes linked to the term through PubMed papers that mention both

Genes (11):
- rbp7a (retinol binding protein 7a, cellular)
- tdgf1 (teratocarcinoma-derived growth factor 1)
- smad3a (SMAD family member 3a)
- nomo (nodal modulator)
- net1 (neuroepithelial cell transforming 1)
- nmnat1-rbp7a (nmnat1-rbp7a readthrough)
- clocka (clock circadian regulator a)
- 192346
- pitx2 (paired-like homeodomain 2)
- bmp2b (bone morphogenetic protein 2b)
- smad2 (SMAD family member 2)
